Organism: Homo sapiens
Source: ChEA3 tissue library, urinary
Content: genes co-expressed with the factor in samples of this tissue

Co-expressed genes (300):
ZNF625, PPP1R2P6, TMEM229A, IRAK1BP1, PFN1P10, AF131215.1, RP11-697N18.1, PSMA6P1, RP11-603K19.1, BRAFP1, MTHFD1P1, RPL7P57, RP5-1041C10.3, ST13P10, RP1-319M7.2, SNX6P1, RP11-680L20.1, HSP90AB7P, AC026271.5, CBX3P5, RBMY2FP, RPL7L1P12, RP11-722G7.1, RP11-42O15.2, NCOR1P1,
RP11-161H23.10, EIF3LP3, RP11-549B18.3, RPL34P33, RP11-329A14.2, RP11-58A17.2, RP11-241J12.3, RP11-295H24.3, RP11-804H8.5, RP1-136J15.5, CTD-2538A21.1, HSPA1L, COP1P1, OLA1P1, RP11-434I12.5, DPH3P1, RP11-322A17.1, BTF3L4P3, RPS4XP3, RPS17P2, VDAC1P2, VTI1BP1, TOMM20P2, UBBP4, CTC-325H20.7,
CTD-2179L22.1, RP11-214N15.5, VDAC1P10, RP11-229A12.2, RP11-92C4.4, AC091654.7, RP11-313E4.1, VWA8P1, AC079305.5, PAICSP2, CCT5P2, RP11-305L7.5, RP11-490K7.1, AC002056.3, AC009502.1, C1DP2, RP11-467L13.4, TCP1P1, CTD-2122P11.1, RPL30P2, RP6-218J18.2, RPS7P6, RP11-51O6.1, AC007238.1, RP11-369G6.2,
CTD-2102P23.1, PHOX2A, RP11-524L6.2, AC016716.1, EIF4BP6, RP11-57K17.1, CTC-398G3.2, RP11-286H14.4, ACTG1P17, EEF1B2P2, RP11-126D17.1, NDUFAF4P1, C1QBPP2, NPM1P8, RPL17P51, RP11-124D2.7, PEBP1P2, AC114755.4, RP11-166J22.1, RP11-129H15.4, RP11-265B8.5, SUCLG2P2, GOLM2P1, SNAP23P1, ARL6IP1P1,
RPL7AP66, ALDH7A1P3, HSPA8P14, RPL29P24, NUCLEOLINP2, BTF3P7, HNRNPA1P46, CTD-2200P10.1, TECRP2, RP11-252I13.1, HSPD1P8, FCF1P4, RPS7P11, SERBP1P6, NUCKS1P1, BMPR1AP1, UBA52P5, RP11-164N20.2, RP11-481K9.4, AC111200.7, HNRNPA1P43, AC092569.2, RP3-514P16.1, RP11-759L5.2, IMMTP1,
RP13-75G22.1, PGAM1P2, PIN4P1, AC083862.6, RP11-506H20.2, RP1-146I3.1, HSP90B2P, FTH1P2, RP11-956A19.1, RP5-836E8.1, RPL35P5, ATP6V1E1P1, RPL7AP38, AC108039.1, HSPA9P1, TTC4P1, RP11-438O11.1, PTMAP2, CTB-85P21.1, CTC-448F2.3, CYCSP42, RP3-507I15.1, SUCLA2P3, KB-1205A7.1, CHCHD3P3,
AC125238.2, UBBP1, RPL7P5, RP11-343B5.1, RP11-359B20.1, RPL17P20, RP11-438L7.3, DNAJC19P9, GAPDHP51, HNRNPA1P18, CHCHD3P1, RP1-28C20.1, UBBP3, RANP3, BRWD1P2, RP11-471G13.2, ELL2P1, EIF5P1, AHCYP7, RP11-829H16.2, RPL5P29, EIF3LP2, VDAC1P11, AC000077.2, RP11-325P15.2,
RPL24P4, RPL36AP6, RP11-110J1.2, RP11-147K6.2, RP11-451J24.1, RP3-510O8.3, RP1-182O16.1, RPL4P3, DHX9P1, POTEJ, ARL2BPP2, AFG3L2P1, GAPDHP44, RP11-396C23.3, AC068137.13, LARP4P, WASF4P, RP3-406A7.3, AIMP1P1, SUB1P1, HMGB1P12, COX6CP16, RPS15AP9, RP11-334L9.1, RPL21P13,
MRPL2P1, RP11-347H15.2, RP11-389O22.4, RP3-467N11.2, RP4-800M22.1, RP11-386M24.4, AC104076.2, RP11-672L10.5, HMGN2P22, DYNLL1P3, EIF3EP1, RP11-204K16.1, UBE2NL, CTNNA1P1, COPS5P1, CTC-756D1.1, RANP4, RPS4XP10, NPM1P43, RPS23P7, RPL19P14, RBM8B, ISCA2P1, RP11-379K17.5, RPL10P1,
RP4-580O19.2, RPL30P14, CTD-2643K12.1, CYCSP29, RIOK3P1, AC099535.4, TUBB4BP7, RP11-347C18.1, RP11-385M4.2, PGK1P2, GAPDHP65, EEF1A1P27, CBX3P4, PNKDP1, RP11-746M1.8, RPL18P13, RP11-355K23B.1, PA2G4P2, AC017079.3, PA2G4P1, RP11-344L21.1, RP11-157J24.1, RAB1C, NECAP1P1, TRIM34,
MTRNR2L13, RP11-585F1.8, CTD-2061E19.1, RHOT1P3, RP11-958J22.2, RPL36AP21, RPLP1P11, NPM1P49, RP11-676M6.1, RP13-313G19.2, RP4-803A2.1, GOT2P2, BTF3P9, CLUHP6, USP8P1, ATP5F1BP1, RP11-567G24.1, RPL7AP60, RP11-367O10.1, RP6-29D12.3, ST13P18, RP11-154D3.1, RPS8P3, RPL21P6, RPL37AP8,
EEF1B2P6, VTI1BP3, ATP5MC2P1, AC006445.6, RP11-215P8.1, EEF1A1P16, RP11-795H16.2, PSMC1P8, NACA3P, RP11-241F15.9, FTH1P5, RPS4XP19, RP11-967K21.2, AKAP17BP, PFN1P11, RP6-204F4.2, CYCSP48, RP11-641A6.5, CTB-52I2.4, FKBP1C, AC104651.2, HNRNPA3P2, AC005534.6, RP11-30M20.1, RP11-543B16.2

Transcription factor: ZNF14 (zinc finger protein 14)
